Organism: Canis lupus familiaris
Source: Gene Ontology annotations
Aspect: cellular component
Evidence codes: IBA biological aspect of ancestor; IEA electronic annotation

Genes annotated directly: is active in, IEA (203):
GRM7, NAPB, WNT5A, RPL22, LIMK1, VPS26B, NOTCH1, GRIK3, SPTB, CACNA1A, NRN1, FZD3, CPNE4, NLGN1, CLTC, UBE3A, PTK2B, CSPG5, DVL1, WDR1, CPT1C, NCDN, AP2B1, PPFIA4, GRIK2,
CALB1, CDH11, BRINP1, DGCR8, PSEN1, FILIP1, FGF22, RAB11A, RTN4, PLPPR4, C1QA, UBE2M, ANO2, FLRT2, DOCK10, HSPE1, ABHD6, GRIN3A, EGLN1, CORO1A, MLF2, WNT3A, DYNLL2, ERBB4, ARRB2,
IL1RAPL1, MIB1, DROSHA, PLXND1, C1QL3, GRM2, C9orf72, EPHA7, APOE, AGO2, SNX27, CNIH3, APPL1, NAPA, SHISA9, AP3M2, SYNGAP1, SUMO3, DLG1, NTNG2, ARHGEF15, NUDT3, NEDD4, SEMA4B, RAP1A,
GRID1, GRIN2C, PRKAR1A, AP2A1, CNRIP1, BRAF, GRIN2A, DACT1, CSMD2, ABLIM3, KIF3B, PRUNE2, DPYSL5, ARPC5L, CACNG2, WASF3, ADAM10, ACTC1, PDXP, HOMER1, SHANK1, PPP2R1B, PRKACA, NEURL1, LPAR2,
PLXNA1, SEMA4C, NTN1, IL1RAP, GPC4, RASGRF2, CLSTN2, OPHN1, DGKE, RABEP1, VWC2, MAP1B, CTNNB1, FZD4, ATAD1, CRELD1, PRICKLE1, C1QL2, BCAN, ARC, EPHA4, NPTXR, DGKQ, SRCIN1, ALS2,
OGT, PDE10A, LRRTM3, PLAT, SEMA3F, TSPOAP1, SYN3, PRAF2, ARPC1A, RELA, PRKAR1B, ICAM5, CPLX2, PPFIA3, LRRK2, ZDHHC5, S1PR2, NAE1, ITGB1, GUCY1A1, HRAS, SYNPO, TAFA4, RGS7BP, NPTX2,
ATG5, EPHB2, ZDHHC17, BDNF, RHOG, ITGA3, THY1, PACSIN2, SLC17A5, FBXO2, DRD4, HCN1, CACNG3, PURA, CDH10, RAC3, PTPRS, IL1RAPL2, AGAP2, FAAH, FBXO45, DISC1, NEDD8, RPS6KB1, CRHR1,
SLC30A3, GRID2IP, GRM1, KIFAP3, FAM107A, DIXDC1, EPHB1, ARHGAP44, RAB17, CASP3, SHANK3, USP14, FBXL20, NPTX1, CADM1, HIP1, FLRT3, ACAN, CPSF2, LGI1, PLEKHA5, STX4, SV2A, NGEF, SORCS3,
GRID2, SLC9A6, PIK3C3

Genes annotated directly: located in, IEA (14):
- GRIA4 (glutamate ionotropic receptor AMPA type subunit 4)
- NETO1 (neuropilin and tolloid like 1)
- SLC4A8 (solute carrier family 4 member 8)
- EPS8 (EGFR pathway substrate 8, signaling adaptor)
- GSG1L (GSG1 like)
- PTPRD (protein tyrosine phosphatase receptor type D)
- DGKZ (diacylglycerol kinase zeta)
- A0A8I3PXP0
- LRRC4 (leucine rich repeat containing 4)
- ABTB3 (ankyrin repeat and BTB domain containing 3)
- DGKI (diacylglycerol kinase iota)
- SLITRK4 (SLIT and NTRK like family member 4)
- SYN2 (synapsin II)
- NRG3 (neuregulin 3)

Genes annotated directly: is active in, IBA; IEA (7):
C1QC, EFNB3, SRGAP2, C1QB, ACTBL2, CNKSR2, BCR

Genes annotated directly: is active in, IBA; IEA | located in, IEA (14):
- ADGRA1 (adhesion G protein-coupled receptor A1)
- BSN (bassoon presynaptic cytomatrix protein)
- CADPS2 (calcium dependent secretion activator 2)
- CBLN1 (cerebellin 1 precursor)
- DLGAP3 (DLG associated protein 3)
- DLGAP4 (DLG associated protein 4)
- DRD2 (dopamine receptor D2)
- GSK3B (glycogen synthase kinase 3 beta)
- LRFN4 (leucine rich repeat and fibronectin type III domain containing 4)
- NRP2 (neuropilin 2)
- PRSS12 (serine protease 12)
- PTPRO (protein tyrosine phosphatase receptor type O)
- SH3GL2 (SH3 domain containing GRB2 like 2, endophilin A1)
- TAMALIN (trafficking regulator and scaffold protein tamalin)

Genes annotated directly: is active in, IBA (15):
- ADGRL3 (adhesion G protein-coupled receptor L3)
- ANKS1B (ankyrin repeat and sterile alpha motif domain containing 1B)
- ARHGAP33 (Rho GTPase activating protein 33)
- CTTN (cortactin)
- EFNB1 (ephrin B1)
- INPP4A (inositol polyphosphate-4-phosphatase type I A)
- LINGO3 (leucine rich repeat and Ig domain containing 3)
- NSG1 (neuronal vesicle trafficking associated 1)
- NSG2 (neuronal vesicle trafficking associated 2)
- PCDH7 (protocadherin 7)
- PCDH9 (protocadherin 9)
- SIPA1L2 (signal induced proliferation associated 1 like 2)
- TENM2 (teneurin transmembrane protein 2)
- TENM3 (teneurin transmembrane protein 3)
- TENM4 (teneurin transmembrane protein 4)

Genes annotated directly: is active in, IBA | located in, IEA (12):
PCLO, SLITRK2, DLGAP2, TANC1, LRRC4B, SH3GL1, GRIPAP1, CADPS, LRFN5, SEMA3A, SLITRK1, DLGAP1

Genes annotated directly: is active in, IEA | located in, IEA (5):
- NETO2 (neuropilin and tolloid like 2)
- ATP2B2 (ATPase plasma membrane Ca2+ transporting 2)
- PIN1 (peptidylprolyl cis/trans isomerase, NIMA-interacting 1)
- ATP2B3 (ATPase plasma membrane Ca2+ transporting 3)
- LRRC4C (leucine rich repeat containing 4C)

Further genes annotated to more specific terms (5):
- C1QL1 (complement C1q like 1)
- ADGRB3 (adhesion G protein-coupled receptor B3)
- PLXNA4 (plexin A4)
- SORT1 (sortilin 1)
- PLXNC1 (plexin C1)

GO term: glutamatergic synapse
A synapse that uses glutamate as a neurotransmitter.
Identifier: GO:0098978
Parent terms: is a synapse
Child terms with annotated genes: asymmetric, glutamatergic, excitatory synapse (8)
